acetyl-CoA C-myristoyltransferase activity
Gallus gallus, Gene Ontology annotations

Catalysis of the reaction: myristoyl-CoA + acetyl-CoA = 3-oxopalmitoyl-CoA + CoA.

Identifier: GO:0050633
Parent terms: is a myristoyltransferase activity
Aspect: molecular function
Evidence codes: IEA electronic annotation; ISS sequence or structural similarity

Genes annotated directly (2):
- ACAA1 (acetyl-CoA acyltransferase 1): enables, IEA
- SCP2 (sterol carrier protein 2): enables, IEA; ISS
